Organism: Rattus norvegicus
Source: Alliance of Genome Resources disease annotations
Evidence codes: IEA electronic annotation

Associated genes (1):
- Atp1a2 (ATPase Na+/K+ transporting subunit alpha 2): implicated via orthology, IEA based on ATP1A2 (Hsa)

Disease: developmental and epileptic encephalopathy 98
A developmental and epileptic encephalopathy characterized by onset of seizures in the first decade associated with variable global developmental delay that has material basis in heterozygous mutation in the ATP1A2 gene on chromosome 1q23.
Identifier: DOID:0070384
Synonyms: DEE98; early infantile epileptic encephalopathy 98
Parent terms: is a autosomal dominant disease; is a developmental and epileptic encephalopathy
